# protein localization to cell junction

Organism: Sus scrofa
Source: Gene Ontology annotations
Aspect: biological process
Evidence codes: IBA biological aspect of ancestor; IEA electronic annotation

A process in which a protein is transported to, or maintained in, a location within a cell junction.

Genes annotated directly (3):
- HEG1 (heart development protein with EGF like domains 1): involved in, IEA
- JAM3 (junctional adhesion molecule 3): involved in, IEA
- NECTIN1 (nectin cell adhesion molecule 1): involved in, IBA

Further genes annotated to more specific terms (45):
- A0A287A4G3
- ACTB (actin beta)
- ACTG1 (actin gamma 1)
- ARHGEF18 (Rho/Rac guanine nucleotide exchange factor 18)
- BSN (bassoon presynaptic cytomatrix protein)
- C1QL2 (complement C1q like 2)
- C1QL3 (complement C1q like 3)
- CACNG2 (calcium voltage-gated channel auxiliary subunit gamma 2)
- CACNG7 (calcium voltage-gated channel auxiliary subunit gamma 7)
- CGNL1 (cingulin like 1)
- COLQ (collagen like tail subunit of asymmetric acetylcholinesterase)
- DLG1 (discs large MAGUK scaffold protein 1)
- DLG2 (discs large MAGUK scaffold protein 2)
- DSP (desmoplakin)
- ERBB2 (erb-b2 receptor tyrosine kinase 2)
- ERBB4 (erb-b2 receptor tyrosine kinase 4)
- ERBIN (erbb2 interacting protein)
- F11R (F11 receptor)
- GRIP2 (glutamate receptor interacting protein 2)
- HEPACAM (hepatic and glial cell adhesion molecule)
- HSPB1 (heat shock protein family B (small) member 1)
- ILDR1 (immunoglobulin like domain containing receptor 1)
- JAK1 (Janus kinase 1)
- LGI1 (leucine rich glioma inactivated 1)
- LHFPL4 (LHFPL tetraspan subfamily member 4)
- LSR (lipolysis stimulated lipoprotein receptor)
- MAP1A (microtubule associated protein 1A)
- MECP2 (methyl-CpG binding protein 2)
- MPP7 (MAGUK p55 scaffold protein 7)
- NETO1 (neuropilin and tolloid like 1)
- NETO2 (neuropilin and tolloid like 2)
- NLGN1 (neuroligin 1)
- NPHS1 (NPHS1 adhesion molecule, nephrin)
- NRXN1 (neurexin 1)
- NRXN3 (neurexin 3)
- NSG1 (neuronal vesicle trafficking associated 1)
- PAK2 (p21 (RAC1) activated kinase 2)
- RAB11A (RAB11A, member RAS oncogene family)
- RAB8A (RAB8A, member RAS oncogene family)
- RIC1 (RIC1 homolog, RAB6A GEF complex partner 1)
- SCRIB (scribble planar cell polarity protein)
- SHANK1 (SH3 and multiple ankyrin repeat domains 1)
- STAU2 (staufen double-stranded RNA binding protein 2)
- TJP1 (tight junction protein 1)
- TJP3 (tight junction protein 3)

Identifier: GO:1902414
Synonyms: protein localisation in cell junction; protein localisation to cell junction; protein localization in cell junction
Parent terms: is a intracellular protein localization
Child terms with annotated genes: protein localization to synapse (31); protein localization to cell-cell junction (15)
